Organism: Homo sapiens
Source: Enrichr
Each entry lists human proteins that interact, or are predicted to interact, with a virus or viral protein.

## Human adenovirus 50 hexon protein (gene: L3)
Genes: RB1, RBL1, RBL2, ROCK1, FGG

## Human adenovirus 52 V (gene: V)
Genes: YWHAG, YWHAE, YWHAB, YWHAQ, SFN, YWHAZ, YWHAH

## Human adenovirus 52 100K (gene: 100K)
Genes: YWHAG, YWHAE, YWHAB, YWHAQ, SFN, YWHAZ, YWHAH

## Human adenovirus 54 pVI
Genes: YWHAG, YWHAE, YWHAB, YWHAQ, SFN, YWHAZ, YWHAH

## Human adenovirus 54 pVII
Genes: YWHAG, YWHAE, YWHAB, YWHAQ, SFN, YWHAZ, YWHAH

## Human adenovirus 54 80.2 kDa protein
Genes: YWHAG, YWHAE, YWHAB, YWHAQ, SFN, YWHAZ, YWHAH

## Human adenovirus 55 L2 pV 40.1 kDa protein
Genes: YWHAG, YWHAE, YWHAB, YWHAQ, SFN, YWHAZ, YWHAH

## Human adenovirus 55 L3 hexon 106.9 kDa protein
Genes: RB1, RBL1, RBL2, ROCK1, FGG

## Human adenovirus 56 100K protein (gene: L4)
Genes: YWHAG, YWHAE, YWHAB, YWHAQ, SFN, YWHAZ, YWHAH

## Human adenovirus 56 pV protein (gene: L2)
Genes: YWHAG, YWHAE, YWHAB, YWHAQ, SFN, YWHAZ, YWHAH

## Human adenovirus 56 pVII protein (gene: L2)
Genes: YWHAG, YWHAE, YWHAB, YWHAQ, SFN, YWHAZ, YWHAH

## Human adenovirus 58 VI (gene: L2)
Genes: YWHAG, YWHAE, YWHAB, YWHAQ, SFN, YWHAZ, YWHAH

## Human adenovirus 58 CR1-alpha (gene: E3)
Genes: YWHAG, YWHAE, YWHAB, YWHAQ, SFN, YWHAZ, YWHAH

## Human adenovirus 58 VII (gene: L2)
Genes: YWHAG, YWHAE, YWHAB, YWHAQ, SFN, YWHAZ, YWHAH

## Human adenovirus 58 V (gene: L2)
Genes: YWHAG, YWHAE, YWHAB, YWHAQ, SFN, YWHAZ, YWHAH

## Human adenovirus 58 hexon (gene: L2)
Genes: RB1, RBL1, RBL2, ROCK1, FGG

## Human adenovirus 58 100 kDa protein (gene: L4)
Genes: YWHAG, YWHAE, YWHAB, YWHAQ, SFN, YWHAZ, YWHAH

## Human adenovirus 6 hypothetical F-215 protein
Genes: YWHAG, YWHAE, YWHAB, YWHAQ, SFN, YWHAZ, YWHAH

## Human adenovirus 6 C-168 hypothetical protein (gene: L1)
Genes: YWHAG, YWHAE, YWHAB, YWHAQ, SFN, YWHAZ, YWHAH

## Human adenovirus 6 E2B hypothetical protein (gene: E2B)
Genes: YWHAG, YWHAE, YWHAB, YWHAQ, SFN, YWHAZ, YWHAH

## Human adenovirus 6 minor core protein pV (gene: L2)
Genes: YWHAG, YWHAE, YWHAB, YWHAQ, SFN, YWHAZ, YWHAH

## Human adenovirus 6 E-95 protein
Genes: YWHAG, YWHAE, YWHAB, YWHAQ, SFN, YWHAZ, YWHAH

## Human adenovirus 6 hexon assembly-associated 92 kDa protein (gene: L4)
Genes: YWHAG, YWHAE, YWHAB, YWHAQ, SFN, YWHAZ, YWHAH

## Human adenovirus 6 DNA polymerase (gene: E2B)
Genes: YWHAG, YWHAE, YWHAB, YWHAQ, SFN, YWHAZ, YWHAH

## Human adenovirus 61 E3 14.7K
Genes: YWHAG, YWHAE, YWHAB, YWHAQ, SFN, YWHAZ, YWHAH

## Human adenovirus 61 L2 pV
Genes: YWHAG, YWHAE, YWHAB, YWHAQ, SFN, YWHAZ, YWHAH

## Human adenovirus 61 E1B 19K
Genes: YWHAG, YWHAE, YWHAB, YWHAQ, SFN, YWHAZ, YWHAH

## Human adenovirus 61 L3 Hexon
Genes: RB1, RBL1, RBL2, ROCK1, FGG

## Human adenovirus 63 penton base protein (gene: L2)
Genes: YWHAG, YWHAE, YWHAB, BAG3, YWHAQ, SFN, YWHAZ, YWHAH

## Human adenovirus 63 pV protein (gene: L2)
Genes: YWHAG, YWHAE, YWHAB, YWHAQ, SFN, YWHAZ, YWHAH

## Human adenovirus 63 pVII protein (gene: L2)
Genes: YWHAG, YWHAE, YWHAB, YWHAQ, SFN, YWHAZ, YWHAH

## Human adenovirus 63 55K protein (gene: E1B)
Genes: YWHAG, YWHAE, YWHAB, YWHAQ, SFN, YWHAZ, YWHAH

## Human adenovirus 63 hexon protein (gene: L3)
Genes: RB1, RBL1, RBL2, ROCK1, FGG

## Human adenovirus 63 DNA polymerase (gene: E2B)
Genes: RB1, RBL2, BAG3, SUMO2, CTNNB1, CDK2, BRCA1, GRB2

## Human adenovirus 63 100K protein (gene: L4)
Genes: YWHAG, YWHAE, YWHAB, YWHAQ, SFN, YWHAZ, YWHAH

## Human adenovirus 64 hypothetical protein
Genes: YWHAG, YWHAE, YWHAB, YWHAQ, SFN, YWHAZ, YWHAH

## Human adenovirus 64 L2 pV protein
Genes: YWHAG, YWHAE, YWHAB, YWHAQ, SFN, YWHAZ, YWHAH

## Human adenovirus 64 pVII protein
Genes: YWHAG, YWHAE, YWHAB, YWHAQ, SFN, YWHAZ, YWHAH

## Human adenovirus 64 L3 pVI protein
Genes: YWHAG, YWHAE, YWHAB, YWHAQ, SFN, YWHAZ, YWHAH

## Human adenovirus 64 L4 100 kDa protein
Genes: YWHAG, YWHAE, YWHAB, YWHAQ, SFN, YWHAZ, YWHAH


Collection: Virus-Host PPI P-HIPSTer 2020
